Relations of Homo sapiens ZNF814 in curated interaction databases, through Pathway Commons

ZNF814 interacts with TP53 (BioGRID) [PMID 32807901].